Organism: Homo sapiens
Source: Probes & Drugs

Targets (6):
- ADRA1B (adrenoceptor alpha 1B): biochemical pActivity 6.08
- ADRB3 (adrenoceptor beta 3): biochemical pActivity 7.82
- ADRA1A (adrenoceptor alpha 1A): biochemical pActivity 6.08
- ADRB2 (adrenoceptor beta 2): biochemical pActivity 7.82
- ADRB1 (adrenoceptor beta 1): biochemical pActivity 7.82
- ADRA1D (adrenoceptor alpha 1D): biochemical pActivity 6.08

Compound: MEDROXALOL
